Compound: Cilomilast
Species: Homo sapiens
Database: DSigDB
Evidence: Therapeutic Target Database

Inhibitor (4):
PDE4A, PDE4B, PDE4D, PDE4C

Drug s (4):
- PDE4A (phosphodiesterase 4A)
- PDE4B (phosphodiesterase 4B)
- PDE4C (phosphodiesterase 4C)
- PDE4D (phosphodiesterase 4D)
